# Vitamin B 12 Deficiency

Organism: Homo sapiens
Source: Harmonizome dataset HuGE Navigator Gene-Phenotype Associations
Set type: phenotype
Association: gene-phenotype associations by automated GWAS curation
Measurement: genetic association by text-mining

A vitamin metabolic disorder that results from low blood levels of vitamin B12. (Human Disease Ontology, DOID_0050731)

Genes (14):
- CBS (cystathionine beta-synthase)
- TC2N (tandem C2 domains, nuclear)
- APOE (apolipoprotein E)
- MTRR (5-methyltetrahydrofolate-homocysteine methyltransferase reductase)
- SHMT1 (serine hydroxymethyltransferase 1)
- TCN1 (transcobalamin 1)
- TYMS (thymidylate synthetase)
- RFC1 (replication factor C subunit 1)
- COMT (catechol-O-methyltransferase)
- TCN2 (transcobalamin 2)
- MTR (5-methyltetrahydrofolate-homocysteine methyltransferase)
- BHMT (betaine--homocysteine S-methyltransferase)
- MMACHC (metabolism of cobalamin associated C)
- MTHFR (methylenetetrahydrofolate reductase)
